# myosin II head/neck binding (GO:0032034)

Organism: Mus musculus
Source: miEAA, GO Annotations indirect mature

microRNAs (5):
mmu-miR-136-5p mmu-miR-451a mmu-miR-425-5p mmu-miR-17-5p mmu-miR-340-5p
